Organism: Danio rerio
Source: Gene Ontology annotations
Aspect: molecular function
Evidence codes: IBA biological aspect of ancestor; IEA electronic annotation; ISS sequence or structural similarity

Genes annotated directly (6):
- lpcat1 (lysophosphatidylcholine acyltransferase 1): enables, IEA; ISS
- mboat7: enables, IEA
- tafazzin (tafazzin, phospholipid-lysophospholipid transacylase): enables, IBA
- lpcat4 (lysophosphatidylcholine acyltransferase 4): enables, IEA
- lpcat2 (lysophosphatidylcholine acyltransferase 2): enables, IEA; ISS
- lpcat3 (lysophosphatidylcholine acyltransferase 3): enables, IEA

GO term: 1-acylglycerophosphocholine O-acyltransferase activity
Catalysis of the reaction: 1-acyl-sn-glycero-3-phosphocholine + acyl-CoA = phosphatidylcholine + CoA.
Identifier: GO:0047184
Parent terms: is a acyltransferase activity, transferring groups other than amino-acyl groups
